central nervous system neuron development
Homo sapiens, Harmonizome dataset GO Biological Process Annotations 2025

The process whose specific outcome is the progression of a neuron whose cell body is located in the central nervous system, from initial commitment of the cell to a neuronal fate, to the fully functional differentiated neuron. (Gene Ontology, GO_0021954)

Link: http://amigo.geneontology.org/amigo/term/GO:0021954
Set type: biological process
Association: gene-biological process associations from curated gene annotations
Measurement: association by literature curation

Genes (16):
- ARHGAP35 (Rho GTPase activating protein 35)
- ATP7A (ATPase copper transporting alpha)
- B4GALT5 (beta-1,4-galactosyltransferase 5)
- B4GALT6 (beta-1,4-galactosyltransferase 6)
- GBA2 (glucosylceramidase beta 2)
- LHX6 (LIM homeobox 6)
- LHX8 (LIM homeobox 8)
- MAPT (microtubule associated protein tau)
- METAP2 (methionyl aminopeptidase 2)
- NOVA2 (NOVA alternative splicing regulator 2)
- NPY (neuropeptide Y)
- NTRK2 (neurotrophic receptor tyrosine kinase 2)
- PALS1 (protein associated with LIN7 1, MAGUK p55 family member)
- PTEN (phosphatase and tensin homolog)
- RAPGEF2 (Rap guanine nucleotide exchange factor 2)
- TAOK1 (TAO kinase 1)
